# CUX1 (cut like homeobox 1)

Organism: Homo sapiens
Source: ChEA3 tissue library, other lower GI
Content: genes co-expressed with the factor in samples of this tissue

Co-expressed genes (300):
FBLN5 CRISPLD2 PLBD2 TGFBI MAMLD1 ANTXR1 CREB3L2 NID1 LPAR1 S1PR3 SERINC4 HCN2 CYP2F2P MMP2 SPOCK1 NID2 MASP1 PRKCA SH3PXD2A RNF182 ALDH1L2 ECE1 CRTC3 PXDN HSPB6
SLC1A5 AFAP1 PDGFRB FBXL7 BACE1 TIMP2 TPP1 RP11-730A19.9 TRAM2 FAM167A IGFBP4 LOXL2 GNA12 KCTD7 CALU SLC2A10 VAX2 ZBTB4 AXL CTIF CALD1 MMP14 EPAS1 ADRA1D CHST2
PIP5K1C FADS2 MPZL1 CITED2 SETD7 PCDHGB7 AC000078.5 ARHGAP23 RP11-589M4.4 ASAP1 MXRA7 RASL11B LTBP2 KIF26B MAGOH3P FKBP10 LRP1 UBAP2L MRC2 CDC42EP3 TSKU FBXO10 KCTD10 DPY19L2P5 HS3ST3A1
RASA3 MFAP4 DNM1P34 ULBP2 CBS CRTAP GAB2 LDLR SRPX2 TSHZ1 SST PCDHGB2 STXBP1 SLC16A2 WNT5A ADAMTS2 PPM1AP1 GABRA5 BAG2 PAPPA COL5A1 DPYSL2 HTR1B DKK3 ACVR1
EHD2 FHL2 GJA3 C14orf132 ZMAT3 LLNLR-271C9.1 SYPL2 EDA2R KLHL29 GARS1 PCDHGA11 BDKRB2 C6orf89 PARVA ATP8B2 PCDHGA12 MTND4P14 SSC5D PSG1 HOXD10 LOX KIRREL1 PCDHGA7 FOXL2NB CLMP
VCL SLC6A9 SPMAP2L ST6GALNAC4P1 TGFB1 ERMP1 ABL1 SPOCD1 EHD3 LITAF DUSP7 SH3PXD2B RP11-1348G14.6 GORASP2 THBS2 GS1-184P14.2 TGM2 KLF7 PEAR1 GPR176 EVC PCDHGA4 PRNP ZYX RP11-339B21.8
LAMC1 PCDHGB5 FNDC3A TSSK5P SLC41A1 LRRC3C CDH13 STS NAV1 ACLY ARCN1 OTULINL TBC1D20 PRRX1 TBC1D2B BCL9L CNTNAP1 IRS1 GLI2 PXK VASN SNX19 KLHL10 PCDHGB1 XPOT
OLFML2A KDELR3 OR6L2P ADARB1 SCN8A GPNMB MAP1LC3B SHC3 ADAMTS1 LAMP1 PCDHGA3 MXRA8 MKX ZFP36L1 GLIS1 VAT1L SLC7A11 TFE3 PCOLCE HDAC4 TEX261 MAP4 F2R GDF1 RIPPLY1
LATS2 PCDHGA9 NDST1 RAI14 CH17-472G23.1 AC009336.19 PHF21A SPARC FYCO1 P4HA3 ST6GALNAC5 MRAS ATP2B4 PDE4B MEF2D EXT1 SERTM2 WNK1 SEC61A1 ZMIZ1 CLIP3 RPS26P15 ULBP3 RP11-438J1.1 SNAI2
KLF17P2 CGB7 YWHAQP6 COL15A1 AC012065.5 FAM124A RP4-614C10.1 COL6A1 IRX2 MARCHF4 RP11-310H4.6 VGLL3 NTF4 TPM4 OXTR EGFR FAM131C PTGFRN DERL1 CTD-2228K2.2 PDE7B RP11-100G15.7 SCRN1 NT5E KCND2
LAMA1 FADS1 FGF7 UBE2R2 PLXNA1 ARHGAP24 TCAF1P1 CTB-60B18.22 GS1-124K5.12 POLR2A SELENON TBC1D3D PCDHGB3 SIK2 YARS1 FAM114A1 SLC35B2 DRAM1 RAB7A MBNL2 FOXO3B APBB2 OR2S1P TNS1 SLC12A4
TWIST2 TBL1X SSTR1 ZSWIM5P1 GOLGA7 PPP1R18 RBFOX2 MEIS3P2 NETO1 COLGALT1 MEGF8 PATL1 PTPRS TTC28 PCDHGA10 TEX2 MRTFA AC004057.1 QRICH1 STC2 PCDHGA2 RP5-878I13.2 IGF2R CHST3 CDK2AP1
